Organism: Homo sapiens
Source: GTRD 20.06 (part 1 of 2)
Method: at least one ChIP-seq meta-cluster of the factor in the promoter, -1000 to +100 bp from the transcription start site

Bound genes (3695):
A1BG, A1BG-AS1, AAAS, AADAT, AAK1, AATBC, ABCA17P, ABCA2, ABCA3, ABCA7, ABCB8, ABCC11, ABCG2, ABHD12, ABHD18, ABL1, ABLIM2, ABLIM3, AC002456.1, AC002480.4, AC004771.3, AC004803.1, AC005225.2, AC005759.1, AC006116.9,
AC007283.1, AC007384.1, AC007493.2, AC007663.3, AC008115.1, AC008686.1, AC008734.2, AC008738.1, AC009041.4, AC009065.1, AC009118.2, AC009133.3, AC009309.1, AC009560.1, AC009812.1, AC010654.1, AC010913.1, AC011603.3, AC011815.2, AC012358.3, AC012485.1, AC013394.1, AC013724.1, AC013731.1, AC015795.1,
AC015849.2, AC015912.3, AC016257.1, AC016737.2, AC016738.1, AC018926.2, AC020765.2, AC020928.2, AC021188.1, AC022364.1, AC022784.3, AC025262.1, AC025580.3, AC025766.1, AC026191.1, AC026202.2, AC034102.6, AC044849.1, AC064801.1, AC068473.5, AC068790.6, AC069213.1, AC073263.1, AC073263.2, AC073842.2,
AC073957.2, AC078846.1, AC080013.5, AC083880.1, AC084864.1, AC087239.1, AC087276.2, AC087280.2, AC087289.2, AC087623.2, AC090115.1, AC091133.3, AC091212.1, AC091965.1, AC092119.3, AC093249.2, AC098850.2, AC103591.3, AC104002.3, AC104564.4, AC104662.2, AC106739.1, AC106782.5, AC110285.5, AC110769.2,
AC113133.1, AC114271.1, AC116021.1, AC120498.9, AC121338.2, AC126696.1, AC126773.6, AC127002.2, AC128687.2, AC134349.1, AC138466.3, AC139149.1, AC140118.1, AC145207.2, AC211476.2, AC242426.2, AC242426.3, AC243585.2, AC245052.1, AC254629.1, ACAA1, ACAD10, ACADS, ACADSB, ACADVL,
ACAN, ACAP3, ACAT1, ACAT2, ACHE, ACOX3, ACP2, ACP5, ACSL6, ACSS2, ACSS3, ACTB, ACTG1, ACTN2, ACTN4, ACTR1B, ACTR3, ACTR3C, ACTR5, ACVR1, ADAD1, ADAM15, ADAM17, ADAM9, ADAMTS16,
ADAMTS16-DT, ADAMTS3, ADAMTS7, ADAMTSL5, ADAP1, ADCY10P1, ADCY4, ADD1, ADGRA2, ADGRB1, ADGRB2, ADGRD1, ADGRE5, ADGRG1, ADGRL1-AS1, ADIPOR2, ADK, ADNP-AS1, ADPRH, ADRA2B, ADRM1, AEN, AF186192.3, AFF1, AFMID,
AGAP3, AGBL3, AGBL5, AGK, AGK-DT, AGPAT2, AGPAT3, AGRN, AHCTF1, AHCYL1, AHDC1, AHI1, AHI1-DT, AHNAK2, AHSA2P, AIF1L, AIFM3, AIG1, AJM1, AK2, AK3, AK4, AK5, AK6, AK7,
AKAP1, AKAP1-DT, AKAP10, AKIRIN2, AKR7A2, AKT2, AKTIP, AL022313.2, AL023806.1, AL031665.2, AL033528.2, AL049780.2, AL080276.2, AL136172.1, AL136309.4, AL138831.1, AL138966.2, AL158211.3, AL161669.3, AL162171.1, AL162713.1, AL353708.1, AL353771.1, AL355472.2, AL356488.2,
AL356859.1, AL359258.2, AL359317.1, AL359397.1, AL359878.1, AL391262.1, AL442128.2, AL445237.1, AL445645.1, AL445685.1, AL450990.1, AL450992.1, AL513320.1, AL583722.2, AL590438.1, AL592166.1, AL596094.1, AL606970.2, AL645608.5, AL645941.3, AL731577.2, ALAD, ALDH1A2, ALDH2, ALDH5A1,
ALDH6A1, ALDH9A1, ALG1, ALG11, ALG13, ALG2, ALG3, ALG5, ALG9, ALKBH2, ALKBH4, ALX4, AMD1, AMDHD2, AMMECR1, AMPD2, AMZ2P1, ANAPC2, ANAPC5, ANGPTL6, ANK1, ANKDD1A, ANKLE2, ANKRD10, ANKRD13B,
ANKRD13D, ANKRD18B, ANKRD27, ANKRD28, ANKRD33BP1, ANKRD36, ANKRD36BP2, ANKRD37, ANKRD45, ANKRD46, ANKS1A, ANKS6, ANKZF1, ANO10, ANO7, ANO9, ANP32B, ANXA2, ANXA4, AP000547.3, AP000692.2, AP001029.1, AP001107.2, AP001432.1, AP001437.1,
AP001453.1, AP001619.1, AP002433.1, AP002478.2, AP003900.1, AP005329.3, AP006287.2, AP006621.1, AP1B1, AP2S1, AP3B2, AP3D1, AP3M1, AP3S1, AP4M1, AP4S1, AP5M1, AP5S1, APBA2, APBB1, APOC4, APOLD1, APOO, APP, APPL2,
APTR, APTX, ARB2A, ARF1, ARF3, ARFGAP1, ARFGEF3, ARGLU1, ARHGAP12, ARHGAP25, ARHGAP27, ARHGAP31-AS1, ARHGAP40, ARHGAP45, ARHGDIA, ARHGEF1, ARHGEF2, ARHGEF2-AS2, ARHGEF25, ARHGEF37, ARHGEF39, ARID1B, ARID3A, ARID3C, ARID4A,
ARID4B, ARK2N, ARL13B, ARL15, ARL2, ARL2-SNX15, ARL6IP1, ARL6IP6, ARPC1B, ARPC3, ARPC4, ARPC4-TTLL3, ARPC5L, ARPP19, ARRDC1-AS1, ARRDC3, ARSA, ARSG, ARTN, ARVCF, ASAP3, ASB10, ASF1B, ASIC2, ASNS,
ASPDH, ASPNAT, ASXL1, ASZ1, ATAD3B, ATCAY, ATF3, ATF5, ATG101, ATG12, ATG3, ATG9A, ATG9B, ATL1, ATP13A1, ATP13A2, ATP13A3, ATP2A3, ATP5F1C, ATP5F1D, ATP5MC3, ATP5ME, ATP5MK, ATP5PB, ATP5PF,
ATP6V0B, ATP6V0E2, ATP6V0E2-AS1, ATP6V1A, ATP6V1G2, ATP7B, ATP8B3, ATP9B, ATPSCKMT, ATR, ATXN2, ATXN7, ATXN7L3, AUH, AUNIP, AUP1, AURKA, AURKB, AVL9, AXIN1, AXIN2, AXL, B3GAT2, B3GNT2, B3GNT5,
B4GALNT1, BABAM2, BAG5, BAG6, BAIAP2, BAIAP2-DT, BAIAP2L1, BANK1, BANP, BAP1, BARX1, BARX1-DT, BATF3, BAZ1A-AS1, BAZ2B, BBC3, BBS4, BBX, BCAM, BCAN, BCAR1, BCAT1, BCAT2, BCCIP, BCKDK,
BCL11A, BCL2L1, BCL2L11, BCL7B, BCL9L, BCORL1, BCR, BCRP8, BDNF-AS, BEND3, BEND6, BET1, BHLHA15, BICD2, BICRA, BICRA-AS2, BIN1, BIN2, BIRC3, BIRC5, BIVM, BKGD, BLCAP, BLOC1S1, BLTP2,
BLTP3B-DT, BMI1, BMP8A, BMS1P4, BMS1P4-AGAP5, BNIP2, BOLA1, BOLA3, BOLA3-DT, BORCS8, BPTF, BRAF, BRAP, BRD2, BRDT, BRF2, BRSK1, BTBD2, BTF3, BTG4, BTNL12P, BUD13, BUD13-DT, BYSL, C10orf88B,
C11orf24, C11orf96, C11orf97, C11orf98, C16orf86, C16orf95, C16orf95-DT, C17orf58, C19orf33, C19orf48P, C19orf53, C1orf167, C1orf174, C1orf21, C1orf21-DT, C1orf53, C1orf56, C1QL4, C2, C2CD5, C2orf69P4, C3orf85, C5orf24, C6orf136, C6orf47,
C6orf62, C8orf44, C9orf163, C9orf40, CA8, CA9, CABLES1, CABP1-DT, CACNA1A, CACNA1E, CACNB2, CACNG7, CACTIN, CADM4, CALHM6, CALM1, CALM2, CALR, CAMK2D, CAMK2N1, CAMKK2, CAMKMT, CAMSAP1, CAMTA2, CANT1,
CANX, CAP1P2, CAPG, CAPZA1, CARD11, CARHSP1, CARHSP1-DT, CARMIL1, CARMIL2, CASC3, CASD1, CASP3, CASP6, CATSPER2P1, CATSPERZ, CBLN3, CBR3-AS1, CBX3, CBX3P2, CC2D1B, CCDC107, CCDC110, CCDC112, CCDC124, CCDC125,
CCDC126, CCDC127, CCDC138, CCDC178, CCDC184, CCDC194, CCDC57, CCDC63, CCDC71L, CCDC83, CCDC88C, CCDC88C-DT, CCDC91, CCDC92, CCHCR1, CCN1, CCND1, CCND3, CCNG2, CCNP, CCNY, CCNYL1, CCT2, CCT4, CCT6B,
CCT6P1, CCZ1P1, CD320, CD47, CD72, CD81, CD99, CDC20, CDC20-DT, CDC25C, CDC37, CDC42, CDC42BPA, CDC42EP3, CDC45, CDC6, CDCA5, CDCA7L, CDIP1, CDK11A, CDK12, CDK14, CDK18, CDK5RAP1, CDK7,
CDKL1, CDKL5, CDKN1B, CDKN2C, CDPF1, CDR2, CEBPB-AS1, CEBPG, CEBPZ, CELF1, CELF2, CELF4, CENPA, CENPM, CENPU, CEP131, CEP43, CEP57, CEP68, CEP78, CEP95, CEPT1, CERS6, CES2, CFAP206,
CFAP53, CFAP58, CFAP58-DT, CFAP73, CFAP74, CFL1, CFL2, CFLAR, CHCHD2, CHCHD7, CHCT1, CHD2, CHEK1, CHID1, CHKA, CHKB, CHKB-DT, CHMP1B, CHMP4A, CHMP4C, CHN1, CHPF, CHRNA4, CHRNA5, CHROMR,
CHST1, CHSY1, CHUK, CIAO3, CIB2, CIBAR1, CIBAR1-DT, CILK1, CIMAP1B, CIRBP, CISH, CITED2, CIZ1, CKAP5, CKLF, CKLF-CMTM1, CKS2, CLASP2, CLASRP, CLCN4, CLCN7, CLEC1A, CLEC4OP, CLIC1, CLIC4,
CLIP2, CLK1, CLK3, CLN6, CLOCK, CLPB, CLPTM1, CLPTM1L, CLSTN1, CLTB, CLUH, CMPK2, CMTM3, CNBP, CNEP1R1, CNIH2, CNIH3, CNOT2, CNOT3, CNOT6, CNOT8, CNPY2, COA5, COA7, COA8,
COASY, COG1, COG2, COG3, COG5, COL1A1, COL20A1, COL6A1, COMMD1, COMMD3, COMMD3-BMI1, COMMD6, COMP, COMT, COPB1, COPE, COPS3, COPS7B, COQ10A, COQ5, COQ9, COX19, COX4I1, COX5A, COXFA4L3,
CPAMD8, CPB2-AS1, CPEB1, CPEB1-AS1, CPED1, CPNE2, CPNE7, CPTP, CRABP1, CRACD, CRCP, CREB1, CREB3L4, CREBBP, CREBZF, CRELD2, CRHR1, CROCC, CROCCP3, CRTC2, CRTC3, CRY2, CRYBG1, CRYZL1, CS,
CSE1L-DT, CSF3R, CSKMT, CSNK1A1, CSNK1D, CSNK1E, CSPG5, CSRNP2, CSTF1, CT62, CTDP1, CTDP1-DT, CTNNA1, CTNNA1-AS1, CTPS2, CTRB2, CTSC, CTSL3P, CTTN, CUL2, CUL4A, CUL4B, CUTALP, CWH43, CXCL1,
CXCL2, CXCL6, CXXC5, CYB561A3, CYB561D1, CYB5A, CYBC1, CYBRD1, CYC1, CYCS, CYP20A1, CYP2AB1P, CYP2S1, CYP4V2, CYP51A1-AS1, CYS1, DACT3-AS1, DAGLA, DANCR, DAO, DAP3, DAPK1, DARS1, DARS1-AS1, DAZAP2,
DBF4, DBIL5P, DCAF13, DCAF4, DCAF5, DCAF8, DCBLD2, DCP1A, DCTN5, DCUN1D4, DDAH2, DDIT4, DDX1, DDX11L2, DDX18, DDX19A, DDX19A-DT, DDX19B, DDX21, DDX23, DDX24, DDX31, DDX39A, DDX41, DDX47,
DDX49, DDX5, DDX50, DDX51, DDX59, DEAF1, DECR2, DEF6, DEF8, DEK, DENND2A, DENND4B, DENND4C, DENND5B, DENND5B-AS1, DENND6B, DENR, DEPDC1, DEPDC4, DERA, DERL2, DESI1, DESI2, DGAT1, DGAT2,
DGAT2-DT, DGCR6L, DGCR8, DGKA, DGKH, DGKQ, DHFR, DHPS, DHRS1, DHRS13, DHTKD1, DHX15, DHX30, DHX32, DHX34, DHX40, DHX9, DIAPH1, DIS3L, DIS3L-AS1, DKKL1, DLAT, DLG1, DLG4, DLG5,
DLGAP3, DLGAP4-AS1, DLX4, DMRTB1, DMTF1, DMTF1-AS1, DMXL1, DNAAF3, DNAH17, DNAH8, DNAJA1, DNAJA2, DNAJA2-DT, DNAJB1, DNAJB4, DNAJC14, DNAJC4, DNAJC9-AS1, DNASE1, DNASE1L2, DNM1, DNTTIP2, DOCK4, DOK7, DOT1L,
DPCD, DPP3, DPP8, DPY19L2P3, DR1, DRAM2, DRC1, DRC3, DRG2, DSCC1, DSEL-AS1, DST, DTNB, DTYMK, DUS1L, DUS3L, DUS4L, DUSP14, DUSP23, DUSP3, DUX4L34, DVL2, DYNC1LI1, DYNC1LI2, DYNC1LI2-DT,
DYNC2I2, DYNLL1, DYRK1A, DYRK3, DYRK3-AS1, E2F3, E2F5, E2F6, E2F8, EBAG9, EBF4, EBI3, ECD, ECHDC2, ECI2-DT, EDARADD, EDEM1, EDRF1, EEF1A1, EEF1AKMT2, EEF1AKMT3, EEF1D, EEF2, EEFSEC, EFCAB5,
EFEMP2, EFHB, EFHC2, EHD2, EHHADH, EHMT1, EHMT2, EIF1, EIF2AK1, EIF2B4, EIF2B5, EIF2D, EIF2S3B, EIF3D, EIF3H, EIF3J-DT, EIF4A1, EIF4A3, EIF4E2, EIF4G1, EIF5, ELAC1, ELF4, ELMO1, ELMO3,
ELN, ELN-AS1, ELOA, ELOA-AS1, ELOVL1, ELOVL7, EMC8, EMD, ENKD1, ENOX1, ENSG00000004866, ENSG00000064489, ENSG00000111850, ENSG00000112541, ENSG00000120709, ENSG00000124224, ENSG00000139323, ENSG00000141858, ENSG00000144785, ENSG00000158747, ENSG00000167774, ENSG00000172974, ENSG00000176124, ENSG00000180610, ENSG00000181135,
ENSG00000181222, ENSG00000188002, ENSG00000196295, ENSG00000196605, ENSG00000197536, ENSG00000197912, ENSG00000203321, ENSG00000205622, ENSG00000212127, ENSG00000213133, ENSG00000213645, ENSG00000213999, ENSG00000214812, ENSG00000215440, ENSG00000215493, ENSG00000215790, ENSG00000215838, ENSG00000215878, ENSG00000216307, ENSG00000216775, ENSG00000219891, ENSG00000220483, ENSG00000220804, ENSG00000223473, ENSG00000223478,
ENSG00000223635, ENSG00000223745, ENSG00000223791, ENSG00000224032, ENSG00000224086, ENSG00000224430, ENSG00000224441, ENSG00000224669, ENSG00000224713, ENSG00000224807, ENSG00000224916, ENSG00000225138, ENSG00000225264, ENSG00000225293, ENSG00000225398, ENSG00000225446, ENSG00000225806, ENSG00000225813, ENSG00000226419, ENSG00000226886, ENSG00000226954, ENSG00000227141, ENSG00000227195, ENSG00000227398, ENSG00000227492,
ENSG00000227671, ENSG00000227766, ENSG00000227775, ENSG00000228274, ENSG00000228323, ENSG00000229068, ENSG00000229388, ENSG00000229703, ENSG00000229947, ENSG00000230021, ENSG00000230084, ENSG00000230185, ENSG00000230337, ENSG00000230521, ENSG00000230866, ENSG00000231588, ENSG00000231655, ENSG00000232098, ENSG00000233058, ENSG00000233313, ENSG00000233871, ENSG00000233918, ENSG00000234350, ENSG00000234509, ENSG00000234713,
ENSG00000235058, ENSG00000235072, ENSG00000235084, ENSG00000235351, ENSG00000235489, ENSG00000235663, ENSG00000236107, ENSG00000236355, ENSG00000236514, ENSG00000236869, ENSG00000237004, ENSG00000237301, ENSG00000237517, ENSG00000237580, ENSG00000237716, ENSG00000237753, ENSG00000237920, ENSG00000238045, ENSG00000238058, ENSG00000239941, ENSG00000239969, ENSG00000240429, ENSG00000240790, ENSG00000242073, ENSG00000242147,
ENSG00000242411, ENSG00000244036, ENSG00000244560, ENSG00000244627, ENSG00000244649, ENSG00000244879, ENSG00000246323, ENSG00000246889, ENSG00000247699, ENSG00000248092, ENSG00000248668, ENSG00000248925, ENSG00000249149, ENSG00000249345, ENSG00000249494, ENSG00000249650, ENSG00000250159, ENSG00000250243, ENSG00000250692, ENSG00000251112, ENSG00000251161, ENSG00000252850, ENSG00000253320, ENSG00000253483, ENSG00000253582,
ENSG00000253603, ENSG00000253618, ENSG00000253695, ENSG00000253981, ENSG00000254027, ENSG00000254692, ENSG00000254706, ENSG00000254854, ENSG00000255145, ENSG00000255198, ENSG00000255236, ENSG00000255432, ENSG00000255439, ENSG00000255507, ENSG00000255513, ENSG00000255517, ENSG00000255734, ENSG00000255835, ENSG00000255921, ENSG00000256500, ENSG00000256717, ENSG00000257052, ENSG00000257135, ENSG00000257303, ENSG00000257433,
ENSG00000257800, ENSG00000257921, ENSG00000258017, ENSG00000258101, ENSG00000258285, ENSG00000258311, ENSG00000258539, ENSG00000258677, ENSG00000258777, ENSG00000259424, ENSG00000259441, ENSG00000259461, ENSG00000259522, ENSG00000259603, ENSG00000259687, ENSG00000259788, ENSG00000260148, ENSG00000260340, ENSG00000260342, ENSG00000260352, ENSG00000260475, ENSG00000260493, ENSG00000260526, ENSG00000260584, ENSG00000260641,
ENSG00000260669, ENSG00000260742, ENSG00000260774, ENSG00000260806, ENSG00000261002, ENSG00000261226, ENSG00000261485, ENSG00000261553, ENSG00000261614, ENSG00000262583, ENSG00000263212, ENSG00000263627, ENSG00000263809, ENSG00000263884, ENSG00000263917, ENSG00000264668, ENSG00000264920, ENSG00000265008, ENSG00000265257, ENSG00000266994, ENSG00000267001, ENSG00000267142, ENSG00000267280, ENSG00000267282, ENSG00000267552,
ENSG00000267598, ENSG00000267618, ENSG00000267640, ENSG00000267676, ENSG00000267740, ENSG00000267986, ENSG00000268711, ENSG00000268729, ENSG00000269516, ENSG00000269961, ENSG00000270024, ENSG00000270330, ENSG00000270344, ENSG00000270607, ENSG00000270705, ENSG00000270761, ENSG00000270799, ENSG00000270929, ENSG00000271119, ENSG00000271335, ENSG00000271380, ENSG00000271443, ENSG00000271711, ENSG00000271853, ENSG00000271855,
ENSG00000271888, ENSG00000272081, ENSG00000272162, ENSG00000272525, ENSG00000272562, ENSG00000272647, ENSG00000272677, ENSG00000272721, ENSG00000272822, ENSG00000272869, ENSG00000272888, ENSG00000272894, ENSG00000272931, ENSG00000272967, ENSG00000272969, ENSG00000273106, ENSG00000273189, ENSG00000273269, ENSG00000273270, ENSG00000273291, ENSG00000273340, ENSG00000273571, ENSG00000273596, ENSG00000273734, ENSG00000274322,
ENSG00000274430, ENSG00000274798, ENSG00000275294, ENSG00000275559, ENSG00000275645, ENSG00000275674, ENSG00000276087, ENSG00000276089, ENSG00000276116, ENSG00000276784, ENSG00000276958, ENSG00000277108, ENSG00000277142, ENSG00000277599, ENSG00000277809, ENSG00000277986, ENSG00000278013, ENSG00000278050, ENSG00000278144, ENSG00000278952, ENSG00000278966, ENSG00000279035, ENSG00000279044, ENSG00000279075, ENSG00000279259,
ENSG00000279363, ENSG00000279369, ENSG00000279491, ENSG00000279601, ENSG00000279609, ENSG00000279691, ENSG00000279700, ENSG00000279708, ENSG00000279742, ENSG00000280186, ENSG00000280233, ENSG00000280717, ENSG00000280916, ENSG00000281311, ENSG00000281501, ENSG00000281548, ENSG00000281641, ENSG00000282278, ENSG00000282940, ENSG00000282995, ENSG00000283143, ENSG00000283529, ENSG00000283590, ENTPD7, ENTPD8,
ENTR1, ENY2, EP300, EPB41, EPB41L1, EPB41L4B, EPCIP-AS1, EPHB4, EPHX1, EPM2AIP1, EPS15L1, EPS8, EPS8L1, EPS8L2, ERAP1, ERBB3, ERBIN, ERC1, ERCC6L2, ERCC6L2-AS1, ERI2, ERI3, ERLIN2, ERMP1, ESD,
ESYT1, ETHE1, ETS2, ETV2, EWSR1, EXOC2, EXOC5, EXOC7, EXOSC3, EXOSC4, EXOSC7, EXOSC8, EZR, F3, FAABTP, FAAP20, FADS2, FAM110A, FAM117B, FAM120A, FAM120AOS, FAM131B-AS2, FAM13B, FAM149A, FAM149B1,
FAM174C, FAM219B, FAM222A, FAM228B, FAM229A, FAM229B, FAM24B, FAM47E, FAM53A, FAM76A, FAM76B, FAM86EP, FAM86GP, FANCG, FANCI, FANK1, FAS, FASTKD4, FASTKD5, FAUP4, FAXC, FBF1, FBLN7, FBN3, FBXL12,
FBXO21, FBXO24, FBXO34, FBXO34-AS1, FBXW4P1, FBXW8, FCRLB, FDXR, FECH, FEN1, FERMT1, FEZF1-AS1, FGF3, FGF5, FGF9, FGFR2, FH, FHIP2B, FILIP1L, FIP1L1, FIS1, FITM2, FKBP1A, FKBP2, FKBP6,
FLG-AS1, FLII, FLJ38576, FLNA, FLT3LG, FLT4, FMC1-LUC7L2, FNDC3B, FNIP2, FOS, FOXA3, FOXJ1, FOXO1B, FOXP1, FOXP2, FRG1-DT, FRG1CP, FRMD6, FRMD8, FRMPD1, FSCN1, FTCD, FTCDNL1, FTH1, FTSJ3,
FUCA2, FUS, FUT8, FXN, FXYD5, FYTTD1, FZD5, G3BP2, G6PD, GAA, GAB1, GABARAPL2, GABBR1, GABPA, GABRG3, GADD45A, GADD45B, GADD45GIP1, GAK, GAL3ST3, GALK1, GALNT4, GARS1, GAS6-DT, GATC,
GATD1-DT, GATM, GCFC2, GCGR, GCHFR, GCNT2, GDF15, GDF6, GDF9, GDI2, GEMIN4, GEMIN6, GEMIN7, GFAP, GFI1, GFOD3P, GFY, GGA3, GGACT, GGH, GGPS1, GID8, GIGYF2, GINS2, GINS3,
GLB1, GLCE, GLI2, GLO1, GLOD4, GLS, GLUD1, GLUD1P3, GLUD2, GLUL, GLYCTK, GMFB, GMNN, GNA11, GNAO1, GNAO1-DT, GNAS, GNAT2, GNB1L, GNL3, GNPDA2, GNS, GOLGA4, GOLGA8B, GOLT1B,
GPBP1, GPC2, GPIHBP1, GPKOW, GPN3, GPR107, GPR108, GPR137, GPR160, GPR161, GPR25, GPR4, GPR6, GPR89P, GPRASP2, GPSM1, GPSM2, GRHPR, GRIN3B, GRPEL1, GRWD1, GSE1, GSKIP, GSPT1, GSR,
GSTM5, GTF2A1, GTF2A1-AS1, GTF2A2, GTF2B, GTF2F2, GTF3C4, GTF3C5, GTF3C6, GTPBP2, GTPBP4, GUSB, GUSBP1, GYG1, H1-2, H1-4, H2AC11, H2AC12, H2AC15, H2AC17, H2AC20, H2AC21, H2AC25, H2AC7, H2AX,
H2AZ2-DT, H2BC11, H2BC12, H2BC15, H2BC17, H2BC21, H2BC26, H2BC7, H3-3A, H3-3B, H3C10, H3C12, HACD3, HAND2, HAND2-AS1, HAPLN4, HAPSTR1, HASPIN, HAUS2, HCFC1, HCFC1R1, HCK, HDAC1, HDAC10, HDAC3,
HDAC5, HDAC7, HDDC3, HDGF, HDHD3, HDHD5, HEBP2, HECTD1, HECTD3, HEMK2, HERC4, HERPUD1, HERPUD2, HERPUD2-AS1, HEXIM2, HEY1, HIBADH, HIF1A, HIGD2A, HIGD2B, HINT1, HINT2, HIPK1, HIPK1-AS1, HIPK2,
HIST1H3B, HIVEP1, HJURP, HLA-DMA, HLA-F-AS1, HLCS, HM13, HMG20A, HMGA1, HMGB2, HMGCL, HMGCS1, HMGN1, HMGN2, HMGXB3, HMMR, HMOX2, HNRNPA2B1, HNRNPAB, HNRNPD, HNRNPF, HNRNPH1, HNRNPK, HNRNPUL1, HNRNPUL2

Factor: RBM14 (RNA binding motif protein 14)
